Organism: Homo sapiens
Source: Harmonizome dataset GO Biological Process Annotations 2025
Set type: biological process
Association: gene-biological process associations from curated gene annotations
Measurement: association by literature curation

Genes (64):
ADGRA2 AXIN2 BCL9 BCL9L CAV1 CSNK1E CTNNB1 DIXDC1 DVL1 DVL2 DVL3 FRAT1 FRAT2 FRZB FZD1 FZD10 FZD2 FZD4 FZD5 FZD6 FZD7 FZD8 FZD9 GATA3 GSK3B
JUP LEF1 LRP5 LRP6 LRRK2 NR4A2 RAB5A RARG RYK SFRP1 SFRP2 SFRP4 SFRP5 SIAH1 SIAH2 SMAD7 SNAI1 TCF7 TCF7L1 TCF7L2 WNT1 WNT10A WNT10B WNT11 WNT16
WNT2 WNT2B WNT3 WNT3A WNT4 WNT5A WNT5B WNT6 WNT7A WNT7B WNT8A WNT8B WNT9A WNT9B

Set: canonical Wnt signaling pathway
The series of molecular signals initiated by binding of a Wnt protein to a frizzled family receptor on the surface of the target cell, followed by propagation of the signal via beta-catenin, and ending with a change in transcription of target genes. In this pathway, the activated receptor signals via downstream effectors that result in the inhibition of beta-catenin phosphorylation, thereby preventing degradation of beta-catenin. Stabilized beta-catenin can then accumulate and travel to the nucleus to trigger changes in transcription of target genes. (Gene Ontology, GO_0060070)
Link: http://amigo.geneontology.org/amigo/term/GO:0060070
